Organism: Xenopus laevis
Source: Gene Ontology annotations
Aspect: molecular function
Evidence codes: IDA direct assay; ISS sequence or structural similarity

Genes annotated directly (3):
- fignl1.L (fidgetin-like 1 L homeolog): enables, ISS
- notum.L (notum, palmitoleoyl-protein carboxylesterase L homeolog): enables, IDA PMID:25771893
- notum.S (notum, palmitoleoyl-protein carboxylesterase S homeolog): enables, IDA PMID:25771893

Further genes annotated to more specific terms (6):
katna1.S, katnal1.L, katnal1.S, katnal2.L, spast.L, spast.S

GO term: protein-containing complex destabilizing activity
A molecular function that involves direct binding to one of the subunits of a protein-containing complex and promoting the dissociation of one or many subunits. This often happens by changing the conformation of the protein being bound, which decreases its affinity for the rest of the complex.
Identifier: GO:0140776
Parent terms: is a molecular_function
Child terms with annotated genes: microtubule destabilizing activity (6)
